GO Biological Process Annotations 2023
Organism: Homo sapiens
Source: Harmonizome
curated annotations of genes with biological processes

## regulation of microvillus length
A process that modulates the length of a microvillus. (Gene Ontology, GO_0032532)
Genes: CDHR2, CDHR5, TWF2, USH1C

## CDP metabolic process
The chemical reactions and pathways involving CDP, cytidine (5'-)diphosphate. (Gene Ontology, GO_0046704)
Genes: CMPK1

## nephron epithelium morphogenesis
The process in which the anatomical structures of the nephron epithelium are generated and organized. The nephron epithelium is a tissue that covers the surface of a nephron. (Gene Ontology, GO_0072088)
Genes: LHX1

## regulation of hippocampal neuron apoptotic process
Genes: CX3CL1, CX3CR1, ITGAM, TREM2, TYROBP

## propionate metabolic process, methylmalonyl pathway
Genes: MMUT

## diadenosine polyphosphate metabolic process
The chemical reactions and pathways involving diadenosine polyphosphate, a derivative of the nucleoside adenosine with phosphate groups attached. (Gene Ontology, GO_0015959)
Genes: NUDT3

## ganglioside GM1 transport to membrane
Genes: PSAP

## cytidine deamination
The removal of amino group in the presence of water. (Gene Ontology, GO_0009972)
Genes: APOBEC3C, APOBEC3G, CDA, CDADC1

## growth plate cartilage axis specification
The establishment, maintenance and elaboration of the columnar cartilage along the axis of a long bone that contributes to bone growth. (Gene Ontology, GO_0003421)
Genes: STC1

## positive regulation of adiponectin secretion
Any process that activates or increases the frequency, rate or extent of the regulated release of adiponectin from a cell. (Gene Ontology, GO_0070165)
Genes: C1QTNF3, HCAR2, PPARG

## glucuronate catabolic process to xylulose 5-phosphate
Genes: AKR1A1, XYLB

## L-lysine catabolic process to acetyl-CoA
The chemical reactions and pathways resulting in the breakdown of L-lysine into other compounds, including acetyl-CoA. (Gene Ontology, GO_0019474)
Genes: PIPOX

## regulation of heart looping
Any process that modulates the frequency, rate or extent of heart looping. (Gene Ontology, GO_1901207)
Genes: RNF207, TBX2

## memory T cell activation
The change in morphology and behavior of a memory T cell resulting from exposure to a mitogen, cytokine, chemokine, cellular ligand, or an antigen for which it is specific. (Gene Ontology, GO_0035709)
Genes: TNFSF4

## polyubiquitinated misfolded protein transport
The directed movement of misfolded polyubiquitinated proteins in a cell, including the movement of proteins between specific compartments or structures within a cell. (Gene Ontology, GO_0070845)
Genes: HDAC6

## female gonad development
The process whose specific outcome is the progression of the female gonad over time, from its formation to the mature structure. (Gene Ontology, GO_0008585)
Genes: CCDC182, FSHR, NR2F2, NR5A1, NUP107, ZFP42

## regulation of tolerance induction
Any process that modulates the frequency, rate, or extent of tolerance induction. (Gene Ontology, GO_0002643)
Genes: HLA-G, HMGB1, IL2RA, LILRB2

## negative regulation of lamellipodium morphogenesis
Any process that stops, prevents or reduces the frequency, rate or extent of lamellipodium morphogenesis. (Gene Ontology, GO_2000393)
Genes: ARPIN, KANK1

## regulation of phospholipid translocation
Any process that modulates the frequency, rate or extent of the translocation, or flipping, of phospholipid molecules from one monolayer of a membrane bilayer to the opposite monolayer. (Gene Ontology, GO_0061091)
Genes: ABCB4, CDC50A

## regulation of acetylcholine secretion, neurotransmission
Any process that modulates the frequency, rate or extent of the regulated release of acetylcholine. (Gene Ontology, GO_0014056)
Genes: CHRNA3, SLC18A3

## positive regulation of beta-galactosidase activity
Genes: PSAP

## regulation of peptidyl-cysteine S-nitrosylation
Any process that modulates the frequency, rate or extent of peptidyl-cysteine S-nitrosylation. (Gene Ontology, GO_2000169)
Genes: ACE, ATP2B4, DMD, NOS1AP, SNTA1, TXN

## anthranilate metabolic process
The chemical reactions and pathways involving anthranilate (2-aminobenzoate). (Gene Ontology, GO_0043420)
Genes: KYNU

## negative regulation of t-circle formation
Genes: RTEL1, TERF2, XRCC5

## extracellular vesicle biogenesis
Genes: ARRDC1, ARRDC4, ATP13A2

## regulation of N-terminal peptidyl-lysine acetylation
Any process that modulates the frequency, rate or extent of N-terminal peptidyl-lysine acetylation. (Gene Ontology, GO_2000759)
Genes: SOX4

## regulation of exo-alpha-sialidase activity
Any process that modulates the frequency, rate or extent of exo-alpha-sialidase activity. (Gene Ontology, GO_1903015)
Genes: APCS, GBA3, PITX3

## metanephric mesangial cell differentiation
The process in which relatively unspecialized cells acquire specialized structural and/or functional features that characterize the mesangial cells of the metanephros as it progresses from its formation to the mature state. (Gene Ontology, GO_0072209)
Genes: CD34

## retinal cell apoptotic process
Any apoptotic process in a retinal cell. (Gene Ontology, GO_1990009)
Genes: GDF6

## NADP biosynthetic process
The chemical reactions and pathways resulting in the formation of nicotinamide-adenine dinucleotide phosphate, a coenzyme involved in many redox and biosynthetic reactions; biosynthesis may be of either the oxidized form, NADP, or the reduced form, NADPH. (Gene Ontology, GO_0006741)
Genes: NADK

